# intermediate cell mass of mesoderm

Organism: Danio rerio
Source: FishEnrichr library Phenotype GeneRIF
Set type: genes linked to the term through PubMed papers that mention both

Genes (9):
- csrnp1a (cysteine and serine rich nuclear protein 1a)
- ctcf (CCCTC-binding factor (zinc finger protein))
- plcg1 (phospholipase C, gamma 1)
- stat3 (signal transducer and activator of transcription 3 (acute-phase response factor))
- crim1 (cysteine rich transmembrane BMP regulator 1 (chordin-like))
- ptpn9a (protein tyrosine phosphatase non-receptor type 9a)
- tal1 (T-cell acute lymphocytic leukemia 1)
- cebpa (CCAAT enhancer binding protein alpha)
- runx1 (RUNX family transcription factor 1)
